Organism: Saccharomyces cerevisiae S288C
Source: Alliance of Genome Resources disease annotations
Evidence codes: IEA electronic annotation

Associated genes (1):
- YGK3 (serine/threonine protein kinase YGK3): implicated via orthology, IEA based on CDKL5 (Hsa), Cdkl5 (Mmu); IEA based on CDKL5 (Hsa)

Disease: developmental and epileptic encephalopathy 2
A developmental and epileptic encephalopathy characterized by X-linked dominant inheritance of seizure onset in the first months of life, intellectual disability, and poor motor control that has material basis in mutation in the CDKL5 gene on chromosome Xp22.
Identifier: DOID:0080467
Synonyms: atypical Rett Syndrome, CDKL5-related; CDKL5-RELATED DISORDER; DEE2; early infantile epileptic encephalopathy 2; EIEE2; ISSX2
Parent terms: is a early infantile epileptic encephalopathy; is a X-linked dominant disease; is a developmental and epileptic encephalopathy; is a Rett syndrome
